Skin
Mus musculus, miEAA, miRWalk Organs mature

microRNAs (3):
mmu-miR-31-5p, mmu-miR-203-3p, mmu-miR-122-5p
